ING5 complex
Homo sapiens, Harmonizome dataset CORUM Protein Complexes

Link: http://mips.helmholtz-muenchen.de/genre/proj/corum/complexdetails.html?id=2859
Set type: protein complex
Association: protein-protein complex associations from curated complexes
Measurement: association by literature curation

Genes (11):
- KAT7 (lysine acetyltransferase 7)
- JADE3 (jade family PHD finger 3)
- KAT6A (lysine acetyltransferase 6A)
- BRD1 (bromodomain containing 1)
- BRPF1 (bromodomain and PHD finger containing 1)
- MEAF6 (MYST/Esa1 associated factor 6)
- BRPF3 (bromodomain and PHD finger containing 3)
- JADE1 (jade family PHD finger 1)
- KAT6B (lysine acetyltransferase 6B)
- ING5 (inhibitor of growth family member 5)
- JADE2 (jade family PHD finger 2)
